microRNA set: Squamous cell carcinoma skin or unspecific
Species: Homo sapiens
Database: miEAA, MNDR precursor

microRNAs (19):
hsa-mir-124-1 hsa-mir-124-2 hsa-mir-125b-1 hsa-mir-125b-2 hsa-mir-135b hsa-mir-140 hsa-mir-145 hsa-mir-193b hsa-mir-21 hsa-mir-214 hsa-mir-26a-1 hsa-mir-27a hsa-mir-30a hsa-mir-361 hsa-mir-365a hsa-mir-378a hsa-mir-421 hsa-mir-424 hsa-mir-766
